# MLP1

Organism: Saccharomyces cerevisiae
Source: YeastEnrichr library PPI Hubs BioGRID 2018
Set type: interaction partners of the named gene

Genes (128):
- ACC1 (acetyl-CoA carboxylase ACC1)
- ACT1 (actin)
- ASM4 (FG-nucleoporin ASM4)
- BNI1 (formin BNI1)
- CAF130 (CCR4-NOT core subunit CAF130)
- CAF40 (CCR4-NOT core subunit CAF40)
- CCM1 (Ccm1p)
- CCR4 (CCR4-NOT core exoribonuclease subunit CCR4)
- CDC19 (pyruvate kinase CDC19)
- CDC28 (cyclin-dependent serine/threonine-protein kinase CDC28)
- CDC31 (centrin)
- CDC36 (CCR4-NOT core subunit CDC36)
- CDC39 (CCR4-NOT core subunit CDC39)
- COX20 (Cox20p)
- DBP5 (ATP-dependent RNA helicase DBP5)
- DHH1 (DExD/H-box ATP-dependent RNA helicase DHH1)
- DUF1 (Duf1p)
- DYN2 (dynein light chain)
- EDE1 (Ede1p)
- ENA5 (putative Na(+)-exporting P-type ATPase ENA5)
- ENO1 (phosphopyruvate hydratase ENO1)
- ENO2 (phosphopyruvate hydratase ENO2)
- ENV9 (Env9p)
- ESC1 (Esc1p)
- ESP1 (separase)
- EST1 (Est1p)
- FCP1 (protein serine/threonine phosphatase)
- GBP2 (single-stranded telomeric DNA-binding/mRNA-binding protein)
- GCN5 (histone acetyltransferase GCN5)
- GEF1 (Gef1p)
- GIS2 (mRNA-binding translational activator GIS2)
- GLE2 (RNA export factor GLE2)
- GLT1 (glutamate synthase (NADH))
- HFM1 (DNA helicase)
- HRB1 (mRNA-binding protein)
- HTA2 (histone H2A)
- IDP1 (isocitrate dehydrogenase (NADP(+)) IDP1)
- ILV2 (acetolactate synthase catalytic subunit)
- KAP95 (karyopherin beta)
- MAD1 (coiled-coil domain-containing protein MAD1)
- MCK1 (serine/threonine/tyrosine protein kinase MCK1)
- MCM4 (MCM DNA helicase complex subunit MCM4)
- MEX67 (Mex67p)
- MHT1 (S-adenosylmethionine-homocysteine S-methyltransferase MHT1)
- MLP1 (Mlp1p)
- MLP2 (Mlp2p)
- MRX16 (Mrx16p)
- MTC5 (Mtc5p)
- MTR4 (ATP-dependent RNA helicase MTR4)
- MYO1 (myosin 1)
- NAB2 (mRNA-binding protein NAB2)
- NHP6A (high-mobility group nucleosome-binding protein)
- NHP6B (high-mobility group nucleosome-binding protein)
- NIC96 (linker nucleoporin NIC96)
- NPL3 (mRNA-binding protein NPL3)
- NSP1 (FG-nucleoporin NSP1)
- NUP1 (FG-nucleoporin NUP1)
- NUP100 (FG-nucleoporin NUP100)
- NUP116 (FG-nucleoporin NUP116)
- NUP120 (Nup120p)
- NUP133 (Nup133p)
- NUP145 (nucleocytoplasmic transporter NUP145)
- NUP157 (Nup157p)
- NUP159 (FG-nucleoporin NUP159)
- NUP170 (Nup170p)
- NUP188 (Nup188p)
- NUP192 (Nup192p)
- NUP2 (nucleoporin NUP2)
- NUP49 (FG-nucleoporin NUP49)
- NUP53 (FG-nucleoporin NUP53)
- NUP57 (FG-nucleoporin NUP57)
- NUP60 (FG-nucleoporin NUP60)
- NUP82 (linker nucleoporin NUP82)
- NUP84 (Nup84p)
- NUP85 (Nup85p)
- PDC1 (indolepyruvate decarboxylase 1)
- PGK1 (phosphoglycerate kinase)
- PHR1 (deoxyribodipyrimidine photo-lyase PHR1)
- PMD1 (Pmd1p)
- POM152 (Pom152p)
- POM34 (Pom34p)
- PRE9 (proteasome core particle subunit alpha 3)
- PUF3 (mRNA-binding protein PUF3)
- QCR6 (ubiquinol--cytochrome-c reductase subunit 6)
- RNR2 (ribonucleotide-diphosphate reductase subunit RNR2)
- RNR4 (ribonucleotide-diphosphate reductase subunit RNR4)
- ROM1 (Rho family guanine nucleotide exchange factor ROM1)
- RPC82 (DNA-directed RNA polymerase III subunit C82)
- RPL17B (60S ribosomal protein uL22 RPL17B)
- RPL6B (60S ribosomal protein eL6 RPL6B)
- RPL7B (60S ribosomal protein uL30 RPL7B)
- RPP0 (60S ribosomal protein uL10 RPP0)
- RPS1A (40S ribosomal protein eS1 RPS1A)
- RPS24A (40S ribosomal protein eS24 RPS24A)
- RRP17 (rRNA-processing protein RRP17)
- RSC1 (RSC subunit protein RSC1)
- SAC3 (Sac3p)
- SBP1 (Sbp1p)
- SEC13 (GTPase-activating protein SEC13)
- SEH1 (Seh1p)
- SLA1 (cytoskeletal protein-binding protein SLA1)
- SRB6 (Srb6p)
- SRP1 (karyopherin alpha)
- SSA1 (Hsp70 family ATPase SSA1)
- SSA2 (Hsp70 family chaperone SSA2)
- SSB1 (Hsp70 family ATPase SSB1)
- STR2 (cystathionine gamma-synthase)
- TAO3 (Tao3p)
- TDH3 (glyceraldehyde-3-phosphate dehydrogenase (phosphorylating) TDH3)
- TEF1 (translation elongation factor EF-1 alpha)
- TEF2 (translation elongation factor EF-1 alpha)
- TFC3 (transcription factor TFIIIC subunit TFC3)
- THP1 (Thp1p)
- TOM1 (E3 ubiquitin-protein ligase TOM1)
- TOP2 (DNA topoisomerase 2)
- UBP7 (ubiquitin-specific protease UBP7)
- UGP1 (UTP glucose-1-phosphate uridylyltransferase)
- UTP18 (Utp18p)
- WTM1 (transcriptional modulator)
- YEF3 (translation elongation factor EF-3)
- YHR131C (uncharacterized protein)
- YHS7 (mRNP network protein YHS7)
- YIL001W (uncharacterized protein)
- YJR096W (aldo-keto reductase superfamily protein)
- YKL068W-A (uncharacterized protein)
- YLL054C (uncharacterized protein)
- YNL018C (uncharacterized protein)
- YRA1 (RNA-binding protein YRA1)
